Organism: Homo sapiens
Source: Enrichr library BioPlex 2017
Set type: proteins that physically interact with the named protein or belong to its complex
Resource: http://bioplex.hms.harvard.edu/

Genes (23):
C4orf46, CCDC18, CDR2L, DNA2, EPS15L1, FAM184A, IFT57, IGSF3, KTN1, NEURL4, POTEB, PPP3CB, PPP3CC, PPP3R1, PSMD7, RPSA, SPATA24, SPPL2B, SSX3, STX11, STX1A, STXBP4, UQCC2

Gene list: CDR2
